# abnormal respiratory electron transport chain

Organism: Mus musculus
Source: Mouse Genome Informatics, Mammalian Phenotype annotations of single-gene genotypes

anomaly in the process in which a series of electron carriers operate together to transfer electrons from donors such as NADH and FADH2 to any of several different terminal electron acceptors to generate a transmembrane electrochemical gradient

Genes whose perturbation gives this phenotype (54):
- Abcg2 (ATP binding cassette subfamily G member 2 (Junior blood group)): Abcg2<tm1.1Ssf>/Abcg2<tm1.1Ssf> PMID:23954234
- Adipoq (adiponectin, C1Q and collagen domain containing): Adipoq<tm1Pesch>/Adipoq<tm1Pesch> PMID:24531262
- Afg3l2 (AFG3-like AAA ATPase 2): Afg3l2<par>/Afg3l2<par> PMID:18337413; Afg3l2<Emv66>/Afg3l2<Emv66> PMID:18337413; Afg3l2<Emv66>/Afg3l2<+> PMID:19625515
- Aifm1 (apoptosis-inducing factor, mitochondrion-associated 1): Aifm1<Hq>/Aifm1<Hq> PMID:18791645; Aifm1<Hq>/Y PMID:18791645; Aifm1<tm2.1Pngr>/Y PMID:16788063; 1 more
- Angel2 (angel homolog 2): Angel2<em1Gpt>/Angel2<em1Gpt> PMID:36180430
- Apaf1 (apoptotic peptidase activating factor 1): Apaf1<tm1Mak>/Apaf1<tm1Mak> PMID:9753321
- C1qbp (complement component 1, q subcomponent binding protein): C1qbp<tm1.1Tuch>/C1qbp<tm1.1Tuch> PMID:22904065
- Casp9 (caspase 9): Casp9<tm1Mak>/Casp9<tm1Mak> PMID:9708736
- Cav1 (caveolin 1, caveolae protein): Cav1<tm1Mls>/Cav1<tm1Mls> PMID:22326219
- Cdk5rap1 (CDK5 regulatory subunit associated protein 1): Cdk5rap1<tm1.2Tomik>/Cdk5rap1<tm1.2Tomik> PMID:25738458
- Chchd10 (coiled-coil-helix-coiled-coil-helix domain containing 10): Chchd10<em5Lutzy>/Chchd10<em5Lutzy> PMID:29112723
- Chdh (choline dehydrogenase): Chdh<tm1Zei>/Chdh<tm1Zei> PMID:20371614
- Cisd2 (CDGSH iron sulfur domain 2): Cisd2<tm1Tfts>/Cisd2<tm1Tfts> PMID:19451219
- Coa8 (cytochrome c oxidase assembly factor 8): Coa8<em1Zev>/Coa8<em1Zev> PMID:30552096
- Coq6 (coenzyme Q6 monooxygenase): Coq6<em1Shcm>/Coq6<em1Shcm> PMID:39496954
- Cox7a2l (cytochrome c oxidase subunit 7A2 like): Cox7a2l<s>/Cox7a2l<s> PMID:23812712
- Esrrg (estrogen-related receptor gamma): Esrrg<tm1Rev>/Esrrg<tm1Rev> PMID:17618853
- Hint2 (histidine triad nucleotide binding protein 2): Hint2<tm1.1Geno>/Hint2<tm1.1Geno> PMID:22961760
- Htra2 (HtrA serine peptidase 2): Htra2<tm1.2Hohj>/Htra2<tm1.2Hohj> PMID:25531304
- Immp2l (IMP2 inner mitochondrial membrane peptidase-like (S. cerevisiae)): Immp2l<Tg(Tyr)979Ove>/Immp2l<Tg(Tyr)979Ove> PMID:18094351
- Lep (leptin): Lep<ob>/Lep<ob> PMID:16246967
- Lepr (leptin receptor): Lepr<db>/Lepr<db> PMID:16443782
- Lmna (lamin A): Lmna<em1Fenz>/Lmna<+> PMID:36583724
- Mmut (methylmalonyl-Coenzyme A mutase): Mmut<tm1Cpv>/Mmut<tm1Cpv> PMID:19088183
- Mrpl22 (mitochondrial ribosomal protein L22): Mrpl22<tm1b(KOMP)Mbp>/Mrpl22<tm1b(KOMP)Mbp> PMID:32376682
- Mrpl3 (mitochondrial ribosomal protein L3): Mrpl3<em1(IMPC)J>/Mrpl3<em1(IMPC)J> PMID:32376682
- Mrpl44 (mitochondrial ribosomal protein L44): Mrpl44<em1(IMPC)J>/Mrpl44<em1(IMPC)J> PMID:32376682
- Mrps18c (mitochondrial ribosomal protein S18C): Mrps18c<tm1.1(KOMP)Vlcg>/Mrps18c<tm1.1(KOMP)Vlcg> PMID:32376682
- Mrps22 (mitochondrial ribosomal protein S22): Mrps22<tm1.1(KOMP)Vlcg>/Mrps22<tm1.1(KOMP)Vlcg> PMID:32376682
- mt-Nd6 (NADH dehydrogenase 6, mitochondrial): mt-Nd6<m3Dwa> PMID:23129651
- mt-Tk (tRNA lysine, mitochondrial): mt-Tk<m1> PMID:24510903
- Ndufs4 (NADH:ubiquinone oxidoreductase core subunit S4): Ndufs4<tm1Capt>/Ndufs4<+> PMID:19460290
- Ndufs6 (NADH:ubiquinone oxidoreductase core subunit S6): Ndufs6<Gt(AR0138)Wtsi>/Ndufs6<Gt(AR0138)Wtsi> PMID:22474353
- Parl (presenilin associated, rhomboid-like): Parl<tm1.1Bdes>/Parl<tm1.1Bdes> PMID:30578322
- Pdss2 (prenyl (solanesyl) diphosphate synthase, subunit 2): Pdss2<kd>/Pdss2<kd> PMID:23150520
- Pink1 (PTEN induced putative kinase 1): Pink1<tm1Aub>/Pink1<tm1Aub> PMID:19492057
- Polg2 (polymerase (DNA directed), gamma 2, accessory subunit): Polg2<tm1.1Wcc>/Polg2<tm1.1Wcc> PMID:23197651
- Rnaseh1 (ribonuclease H1): Rnaseh1<tm1Crh>/Rnaseh1<tm1Crh> PMID:12667461
- Sdhd (succinate dehydrogenase complex, subunit D, integral membrane protein): Sdhd<tm1Jlob>/Sdhd<+> PMID:15572694
- Shmt2 (serine hydroxymethyltransferase 2 (mitochondrial)): Shmt2<em1Jiha>/Shmt2<em1Jiha> PMID:29323231
- Slc41a1 (solute carrier family 41, member 1): Slc41a1<tm1.1Geno>/Slc41a1<tm1.1Geno> PMID:33153064
- Snca (synuclein, alpha): Snca<tm1Wtd>/Snca<tm1Wtd> PMID:12376616
- Sod2 (superoxide dismutase 2, mitochondrial): Sod2<tm1Cje>/Sod2<+> PMID:11514315; Sod2<tm1Cje>/Sod2<+> PMID:11226230
- Sqstm1 (sequestosome 1): Sqstm1<tm1Hwl>/Sqstm1<tm1Hwl> PMID:22222206
- Stmp1 (short transmembrane mitochondrial protein 1): Stmp1<em1Eno>/Stmp1<em1Eno> PMID:35101990
- Surf1 (surfeit gene 1): Surf1<tm1Zev>/Surf1<tm1Zev> PMID:12566387
- Taco1 (translational activator of mitochondrially encoded cytochrome c oxidase I): Taco1<m1Anu>/Taco1<m1Anu> PMID:27319982
- Tfb1m (transcription factor B1, mitochondrial): Tfb1m<tm1.2Lrsn>/Tfb1m<tm1.2Lrsn> PMID:19356719
- Them5 (thioesterase superfamily member 5): Them5<tm1Hem>/Them5<tm1Hem> PMID:22586271
- Tmem135 (transmembrane protein 135): Tmem135<fun025>/Tmem135<fun025> PMID:27863209
- Trp53inp1 (transformation related protein 53 inducible nuclear protein 1): Trp53inp1<tm1Acar>/Trp53inp1<tm1Acar> PMID:25828351
- Uqcc6 (ubiquinol-cytochrome c reductase complex assembly factor 6): Uqcc6<em1Lenh>/Uqcc6<em1Lenh> PMID:35977508
- Uqcrfs1 (ubiquinol-cytochrome c reductase, Rieske iron-sulfur polypeptide 1): Uqcrfs1<tm1.1Hek>/Uqcrfs1<+> PMID:22028811
- Vdac3 (voltage-dependent anion channel 3): Vdac3<tm1Wjc>/Vdac3<tm1Wjc> PMID:11507092

Further genes annotated to more specific terms (45):
- Lclat1 (lysocardiolipin acyltransferase 1)
- Atpaf1 (ATP synthase mitochondrial F1 complex assembly factor 1)
- Mtfr1 (mitochondrial fission regulator 1)
- Mrps34 (mitochondrial ribosomal protein S34)
- Tspo (translocator protein)
- Ucp3 (uncoupling protein 3 (mitochondrial, proton carrier))
- Tppp2 (tubulin polymerization-promoting protein family member 2)
- Tk2 (thymidine kinase 2, mitochondrial)
- Mrps12 (mitochondrial ribosomal protein S12)
- Cox17 (cytochrome c oxidase assembly protein 17, copper chaperone)
- Chchd4 (coiled-coil-helix-coiled-coil-helix domain containing 4)
- mt-Co1 (cytochrome c oxidase I, mitochondrial)
- Ide (insulin degrading enzyme)
- Wdr45 (WD repeat domain 45)
- Dguok (deoxyguanosine kinase)
- Tmprss12 (transmembrane (C-terminal) protease, serine 12)
- Pon3 (paraoxonase 3)
- Mterf2 (mitochondrial transcription termination factor 2)
- Dnajc15 (DnaJ heat shock protein family (Hsp40) member C15)
- Kcna1 (potassium voltage-gated channel, shaker-related subfamily, member 1)
- Ptcd2 (pentatricopeptide repeat domain 2)
- Prdx5 (peroxiredoxin 5)
- Mff (mitochondrial fission factor)
- Tgm2 (transglutaminase 2, C polypeptide)
- Polg (polymerase (DNA directed), gamma)
- Hacd2 (3-hydroxyacyl-CoA dehydratase 2)
- Camkmt (calmodulin-lysine N-methyltransferase)
- Fmc1 (formation of mitochondrial complex V assembly factor 1)
- Dnm1l (dynamin 1-like)
- Ndufaf2 (NADH:ubiquinone oxidoreductase complex assembly factor 2)
- Noa1 (nitric oxide associated 1)
- Hoxa11os (homeobox A11, opposite strand)
- Slc25a48 (solute carrier family 25, member 48)
- Gamt (guanidinoacetate methyltransferase)
- Tfam (transcription factor A, mitochondrial)
- Immt (inner membrane protein, mitochondrial)
- Prss55 (serine protease 55)
- Cisd1 (CDGSH iron sulfur domain 1)
- Hspd1 (heat shock protein 1 (chaperonin))
- Coq9 (coenzyme Q9)
- Zfp106 (zinc finger protein 106)
- Sco2 (SCO2 cytochrome c oxidase assembly protein)
- Thra (thyroid hormone receptor alpha)
- Mtg1 (mitochondrial ribosome-associated GTPase 1)
- Slc16a13 (solute carrier family 16 (monocarboxylic acid transporters), member 13)

Identifier: MP:0010955
Parent terms: is a abnormal mitochondrial physiology; is a abnormal cellular respiration
Child terms with annotated genes: abnormal mitochondrial ATP synthesis coupled electron transport (57)
